Organism: Homo sapiens
Source: DisGeNET, all sources
Class: Disease or Syndrome

Score 0.3 or more (7):
ITGB3, ITGA2B, ACTN1, GP1BB, TPM4, GFI1B, TUBB1

Score below 0.1, mostly text-mined (2):
MYH9, GP1BA

Disease: Autosomal dominant macrothrombocytopenia
UMLS: C4304021
